Organism: Homo sapiens
Source: Harmonizome dataset GeneSigDB Published Gene Signatures
Set type: PubMedID
Association: gene-PubMedID associations by PubMedID of publication reporting gene signature
Measurement: association by data aggregation

Genes (343):
AAK1, ACAD11, ACADSB, ACER2, ADGRL1, AHCYL2, AIF1L, AIRN, AKAP9, ANAPC2, ANGEL2, AP2A2, ARAP3, ARHGAP5, ARHGEF28, ARHGEF5, ARMC1, ASAH2, ASH1L, ATAD3A, ATM, ATRX, ATXN7, BBX, BCL2,
BCL2L2, BLTP2, BMP4, BPTF, BRD2, BTG2, C12orf57, C5orf24, CALM1, CAPRIN2, CCDC47, CCDC77, CCNB1IP1, CCND1, CCNG1, CCNL2, CCNT2, CD2AP, CD99L2, CDC42EP3, CDCP1, CDK11B, CDR2L, CEACAM1, CELF1,
CENPE, CENPH, CEP350, CFAP141, CHCHD2, CHD4, CHD7, CISD1, CLK4, CNEP1R1, CNN3, COL1A2, COMT, COX16, COX5B, COX7A2, COX7C, CRAMP1, CRIM1, CSGALNACT1, CSNK2A1, CSNK2B, CSPP1, CSTF3, CTNNB1,
CTSE, CTSW, CYP27A1, DBF4, DCTN1, DDHD2, DESI2, DHX40, DHX9, DKK3, DLEU2, DNAJC5, DSG2, DUSP2, E2F1, EGLN3, EHD3, EIF3C, EIF4EBP2, EIF5, ELOVL7, ELP1, ERCC5, ERCC6L, ERGIC2,
ESF1, EVI2B, EVI5, F13A1, FAH, FAM114A2, FAM216A, FASTKD5, FBRS, FBXO33, FBXW2, FCHSD1, FGFR1OP2, FUS, GADD45G, GALNT3, GATA2, GCLC, GIGYF2, GLG1, GLIPR1, GLYR1, GNB4, GNB5, H2AC6,
H3C4, HBEGF, HCFC1, HES1, HMGA2, HNRNPH3, HNRNPUL2, HOOK2, HOXB5, IGBP1, IGDCC4, IGF2R, IGKC, INCENP, ING1, INSIG2, IPO7, IRAK1, ITSN2, JADE1, JAK3, JAM2, JKAMP, KAT7, KDM6A,
KHDC4, KIF1B, KIF22, KIF5B, KIFAP3, KMT2C, KMT5B, LARP4B, LASP1, LGALS8, LGALSL, LIMA1, LIMD1, LPL, LRBA, LRPAP1, LSM14B, MAGT1, MAP3K3, MAPK1, MARCKS, MAU2, MED1, MED12L, MEF2C,
MIDN, MIR24-1, MIR339, MRPL50, MRPS9, MSL1, MSL2, MTF2, MTFMT, MTHFR, NAB2, NAP1L1, NCAM1, NDEL1, NDUFA7, NDUFAF4, NECTIN3, NIPSNAP2, NOP14, NPNT, NR2C2, NRIP3, OGA, OGFRL1, PA2G4,
PABPN1, PAFAH1B1, PBRM1, PCLO, PCMTD1, PCSK7, PDCD6IP, PEG3, PFN2, PHIP, PJA2, PKP2, PLA2G4B, PLAGL1, PLEKHA5, PLOD2, PLXNC1, PNP, POLB, POLG, POMP, PPIG, PRDM4, PRKAB1, PRPF39,
PRR14, PTDSS2, PTPN21, PTTG1, PURB, RAB2B, RALBP1, RAMP2, RB1CC1, RBM6, RBMS1, RMND1, RNF11, ROCK1, RPL37, RPS15, RPS25, RPS29, RPS6KA3, RPS6KB1, RRP1B, RUFY3, RUNX1, RWDD4, S100A4,
S100A6, S100A8, S100A9, SCD, SDC4, SERPINH1, SFPQ, SFRP1, SFXN2, SHFL, SLC20A1, SLC22A5, SMC1A, SMC3, SMC6, SMG6, SNAP47, SNORA57, SNORD14D, SNORD38A, SNRPG, SNRPN, SNX6, SOCS2, SORL1,
SP1, SP4, SPTBN1, SREK1, SRRM1, SSBP1, STARD4, STAU2, STK38, STX17, SUN1, SUPT16H, SYNCRIP, SYNE1, SYNJ2BP, TACC3, TAL1, TBCA, TCF25, TDH, TGS1, THAP7, THOC2, TIMP2, TIMP3,
TJP2, TLR4, TMED9, TMEM150A, TMEM234, TMEM87A, TMSB4X, TNFRSF12A, TNNI3, TOPORS, TRIM41, TRMT10A, TRPM7, TRRAP, TSLP, TTC28, TULP4, TYROBP, UIMC1, ULK1, UNC13B, UTP11, UTRN, VDR, WDR13,
WNK1, WTAP, XDH, XPR1, XRN2, YIPF4, YWHAB, ZBTB16, ZBTB20, ZBTB7A, ZDHHC9, ZNF148, ZNF24, ZNF292, ZNF318, ZNF616, ZRANB1, ZSCAN26

Gene set: 17676974-TableS4
Study: PMID:17676974
Link: http://genesigdb.org/genesigdb/signaturedetail.jsp?signatureId=17676974-TableS4
